Organism: Homo sapiens
Source: Rat Genome Database Pathway Ontology annotations
Evidence codes: EXP inferred from experiment

Genes annotated directly (2):
- HSP90AA1 (heat shock protein 90 alpha family class A member 1): EXP from SMPDB
- NR3C1 (nuclear receptor subfamily 3 group C member 1): EXP from SMPDB

Pathway: prednisolone pharmacokinetics pathway
The pathway of processing - absorption, distribution, metabolism or elimination - of prednisolone, a synthetic glucocorticoid. Genetic variations can result in changes in the availability of the drug.
Identifier: PW:0002486
Parent terms: is a prednisolone drug pathway
